Organism: Macaca mulatta
Source: Gene Ontology annotations
Aspect: cellular component
Evidence codes: IEA electronic annotation

Genes annotated directly (2):
- FSCN1 (fascin actin-bundling protein 1): located in, IEA
- SDC3 (syndecan 3): located in, IEA

GO term: microspike
A dynamic, actin-rich projection extending from the surface of a migrating animal cell.
Identifier: GO:0044393
Parent terms: is a plasma membrane bounded cell projection
